# BRUCINE

Organism: Homo sapiens
Source: DSigDB
Evidence: PubChem bioassay activity

Targets (2):
- TDP1 (tyrosyl-DNA phosphodiesterase 1): Potency 8.1995 uM; Potency 20.5962 uM
- AR (androgen receptor): Potency 29.8493 uM
